Organism: Mus musculus (genes given as human orthologs)
Source: Harmonizome dataset MPO Gene-Phenotype Associations
Set type: phenotype
Association: gene-phenotype associations from phenotyping studies of knockout mice
Measurement: association by various assays depending on phenotype

Genes (16):
RAB38, FUT8, TCF21, GIT1, TGFB2, ATP7A, NKX2-1, MMP14, LOXL1, LOX, EGFR, GATA4, NPAS3, ADAM17, ITGA8, TGFB3

Gene list: dilated respiratory conducting tubes
expansion or widening of the lumens of the tubes of the respiratory system that allow passage of air from the trachea to the alveoli of the lungs (Mammalian Phenotype Ontology, MP_0010856)
Link: http://www.informatics.jax.org/searches/Phat.cgi?id=MP:0010856
